Gene set: Wolf-Hirschhorn syndrome
Species: Homo sapiens
Database: Enrichr library Rare Diseases AutoRIF Gene Lists
Set type: genes associated with a disease
Resource: https://amp.pharm.mssm.edu/geneshot/

Genes (141):
- ACE (angiotensin I converting enzyme)
- ACP1 (acid phosphatase 1)
- ADD1 (adducin 1)
- AFP (alpha fetoprotein)
- AKAP10 (A-kinase anchoring protein 10)
- ARAP2 (ArfGAP with RhoGAP domain, ankyrin repeat and PH domain 2)
- ASH2L (ASH2 like, histone lysine methyltransferase complex subunit)
- ATF1 (activating transcription factor 1)
- ATR (ATR checkpoint kinase)
- BAD (BCL2 associated agonist of cell death)
- BAZ2B (bromodomain adjacent to zinc finger domain 2B)
- BBS10 (Bardet-Biedl syndrome 10)
- BCS1L (BCS1 ubiquinol-cytochrome c reductase complex chaperone)
- BMP4 (bone morphogenetic protein 4)
- BRCA1 (BRCA1 DNA repair associated)
- BRD4 (bromodomain containing 4)
- C2 (complement C2)
- C5 (complement C5)
- CA2 (carbonic anhydrase 2)
- CARS1 (cysteinyl-tRNA synthetase 1)
- CCKAR (cholecystokinin A receptor)
- CCND1 (cyclin D1)
- CCNG1 (cyclin G1)
- CD2 (CD2 molecule)
- CD2AP (CD2 associated protein)
- CD34 (CD34 molecule)
- CDKN2A (cyclin dependent kinase inhibitor 2A)
- CHAT (choline O-acetyltransferase)
- CHD8 (chromodomain helicase DNA binding protein 8)
- CHEK2 (checkpoint kinase 2)
- CHIA (chitinase acidic)
- CIT (citron rho-interacting serine/threonine kinase)
- CLC (Charcot-Leyden crystal galectin)
- CLCN3 (Cl-/H+ antiporter 3)
- COIL (coilin)
- COL1A1 (collagen type I alpha 1 chain)
- CPLX1 (complexin 1)
- CTBP1 (C-terminal binding protein 1)
- CYP1B1 (cytochrome P450 family 1 subfamily B member 1)
- DLGAP2 (DLG associated protein 2)
- DRD5 (dopamine receptor D5)
- ELL (elongation factor for RNA polymerase II)
- ERCC4 (ERCC excision repair 4, endonuclease catalytic subunit)
- F5 (coagulation factor V)
- FAM193A (family with sequence similarity 193 member A)
- FAT1 (FAT atypical cadherin 1)
- FGF2 (fibroblast growth factor 2)
- FGFR1 (fibroblast growth factor receptor 1)
- FGFR3 (fibroblast growth factor receptor 3)
- FGFRL1 (fibroblast growth factor receptor like 1)
- FH (fumarate hydratase)
- FMR1 (fragile X messenger ribonucleoprotein 1)
- GATA1 (GATA binding protein 1)
- GJA5 (gap junction protein alpha 5)
- GRK4 (G protein-coupled receptor kinase 4)
- H2AX (H2A.X variant histone)
- HEBP1 (heme binding protein 1)
- HIRA (histone cell cycle regulator)
- IDUA (alpha-L-iduronidase)
- JAK2 (Janus kinase 2)
- JARID2 (jumonji and AT-rich interaction domain containing 2)
- KIN (Kin17 DNA and RNA binding protein)
- KIT (KIT proto-oncogene, receptor tyrosine kinase)
- LBH (LBH regulator of Wnt signaling pathway)
- LBX1 (ladybird homeobox 1)
- LDB3 (LIM domain binding 3)
- LETM1 (leucine zipper and EF-hand containing transmembrane protein 1)
- LETM2 (leucine zipper and EF-hand containing transmembrane protein 2)
- LETMD1 (LETM1 domain containing 1)
- LRP2 (LDL receptor related protein 2)
- LRPAP1 (LDL receptor related protein associated protein 1)
- LZTR1 (leucine zipper like post translational regulator 1)
- MAL (mal, T cell differentiation protein (MAL blood group))
- MBP (myelin basic protein)
- MCU (mitochondrial calcium uniporter)
- MCUR1 (mitochondrial calcium uniporter regulator 1)
- MECP2 (methyl-CpG binding protein 2)
- MICU1 (mitochondrial calcium uptake 1)
- MID1 (midline 1)
- MLH1 (mutL homolog 1)
- MMP14 (matrix metallopeptidase 14)
- MPI (mannose phosphate isomerase)
- MRPL36 (mitochondrial ribosomal protein L36)
- MSN (moesin)
- MSX1 (msh homeobox 1)
- MT-CYB (mitochondrially encoded cytochrome b)
- MYOG (myogenin)
- NANOG (Nanog homeobox)
- NEK7 (NIMA related kinase 7)
- NFE2L2 (NFE2 like bZIP transcription factor 2)
- NICOL1 (NELL2 interacting cell ontogeny regulator 1)
- NKX2-5 (NK2 homeobox 5)
- NOP14 (NOP14 nucleolar protein)
- NPHS2 (NPHS2 stomatin family member, podocin)
- NSD1 (nuclear receptor binding SET domain protein 1)
- NSD2 (nuclear receptor binding SET domain protein 2)
- NSD3 (nuclear receptor binding SET domain protein 3)
- PCDH7 (protocadherin 7)
- PCNA (proliferating cell nuclear antigen)
- PIGG (phosphatidylinositol glycan anchor biosynthesis class G (EMM blood group))
- PTER (phosphotriesterase related)
- RBPJ (recombination signal binding protein for immunoglobulin kappa J region)
- RCOR3 (REST corepressor 3)
- RELA (RELA proto-oncogene, NF-kB subunit)
- REN (renin)
- RFX3 (regulatory factor X3)
- RUNX1 (RUNX family transcription factor 1)
- RUNX2 (RUNX family transcription factor 2)
- SALL1 (spalt like transcription factor 1)
- SALL4 (spalt like transcription factor 4)
- SCD (stearoyl-CoA desaturase)
- SCN1A (sodium voltage-gated channel alpha subunit 1)
- SCN1B (sodium voltage-gated channel beta subunit 1)
- SH3BP2 (SH3 domain binding protein 2)
- SKI (SKI proto-oncogene)
- SLBP (stem-loop histone mRNA binding protein)
- SLC22A23 (solute carrier family 22 member 23)
- SLC75A1 (solute carrier family 75 member 1)
- SMARCA4 (SWI/SNF related BAF chromatin remodeling complex subunit ATPase 4)
- SRF (serum response factor)
- SRI (sorcin)
- SRY (sex determining region Y)
- STAR (steroidogenic acute regulatory protein)
- STIM2 (stromal interaction molecule 2)
- SUPT4H1 (SPT4 homolog, DSIF elongation factor subunit)
- SUPT5H (SPT5 homolog, DSIF elongation factor subunit)
- TACC1 (transforming acidic coiled-coil containing protein 1)
- TACC3 (transforming acidic coiled-coil containing protein 3)
- TARS1 (threonyl-tRNA synthetase 1)
- TAT (tyrosine aminotransferase)
- TBX1 (T-box transcription factor 1)
- TBX5 (T-box transcription factor 5)
- TF (transferrin)
- TNIP2 (TNFAIP3 interacting protein 2)
- TP53BP1 (tumor protein p53 binding protein 1)
- UBE3A (ubiquitin protein ligase E3A)
- WFS1 (wolframin ER transmembrane glycoprotein)
- WT1 (WT1 transcription factor)
- YWHAE (tyrosine 3-monooxygenase/tryptophan 5-monooxygenase activation protein epsilon)
- ZFP36L1 (ZFP36 like 1 zinc finger CCCH-type)
- ZNF141 (zinc finger protein 141)
